# Plasmodium falciparum malaria

Organism: Caenorhabditis elegans
Source: Alliance of Genome Resources disease annotations
Evidence codes: IEA electronic annotation

A malaria described as a severe form of the disease caused by a parasite Plasmodium falciparum, which is marked by irrregular recurrence of paroxysms and prolonged or continuous fever.

Associated genes (47):
- cyp-23A1 (CYtochrome P450 family): implicated via orthology, IEA based on CYP2C19 (Hsa)
- cyp-33A1 (CYtochrome P450 family): implicated via orthology, IEA based on CYP2C19 (Hsa)
- cyp-33B1 (CYtochrome P450 family): implicated via orthology, IEA based on CYP2C19 (Hsa)
- cyp-33C1 (CYtochrome P450 family): implicated via orthology, IEA based on CYP2C19 (Hsa)
- cyp-33C11 (CYtochrome P450 family): implicated via orthology, IEA based on CYP2C19 (Hsa)
- cyp-33C12 (CYtochrome P450 family): implicated via orthology, IEA based on CYP2C19 (Hsa)
- cyp-33C2 (CYtochrome P450 family): implicated via orthology, IEA based on CYP2C19 (Hsa)
- cyp-33C3 (CYtochrome P450 family): implicated via orthology, IEA based on CYP2C19 (Hsa)
- cyp-33C4 (CYtochrome P450 family): implicated via orthology, IEA based on CYP2C19 (Hsa)
- cyp-33C5 (CYtochrome P450 family): implicated via orthology, IEA based on CYP2C19 (Hsa)
- cyp-33C6 (CYtochrome P450 family): implicated via orthology, IEA based on CYP2C19 (Hsa)
- cyp-33C7 (CYtochrome P450 family): implicated via orthology, IEA based on CYP2C19 (Hsa)
- cyp-33C8 (CYtochrome P450 family): implicated via orthology, IEA based on CYP2C19 (Hsa)
- cyp-33C9 (CYtochrome P450 family): implicated via orthology, IEA based on CYP2C19 (Hsa)
- cyp-33D1 (CYtochrome P450 family): implicated via orthology, IEA based on CYP2C19 (Hsa)
- cyp-33D3 (CYtochrome P450 family): implicated via orthology, IEA based on CYP2C19 (Hsa)
- cyp-33E1 (CYtochrome P450 family): implicated via orthology, IEA based on CYP2C19 (Hsa)
- cyp-33E2 (CYtochrome P450 family): implicated via orthology, IEA based on CYP2C19 (Hsa)
- cyp-34A1 (CYtochrome P450 family): implicated via orthology, IEA based on CYP2C19 (Hsa)
- cyp-34A10 (CYtochrome P450 family): implicated via orthology, IEA based on CYP2C19 (Hsa)
- cyp-34A2 (CYtochrome P450 family): implicated via orthology, IEA based on CYP2C19 (Hsa)
- cyp-34A5 (CYtochrome P450 family): implicated via orthology, IEA based on CYP2C19 (Hsa)
- cyp-34A6 (CYtochrome P450 family): implicated via orthology, IEA based on CYP2C19 (Hsa)
- cyp-34A7 (CYtochrome P450 family): implicated via orthology, IEA based on CYP2C19 (Hsa)
- cyp-34A8 (CYtochrome P450 family): implicated via orthology, IEA based on CYP2C19 (Hsa)
- cyp-34A9 (CYtochrome P450 family): implicated via orthology, IEA based on CYP2C19 (Hsa)
- cyp-35A1 (CYtochrome P450 family): implicated via orthology, IEA based on CYP2C19 (Hsa)
- cyp-35A2 (CYtochrome P450 family): implicated via orthology, IEA based on CYP2C19 (Hsa)
- cyp-35A3 (CYtochrome P450 family): implicated via orthology, IEA based on CYP2C19 (Hsa)
- cyp-35A4 (CYtochrome P450 family): implicated via orthology, IEA based on CYP2C19 (Hsa)
- cyp-35A5 (CYtochrome P450 family): implicated via orthology, IEA based on CYP2C19 (Hsa)
- cyp-35B1 (CYtochrome P450 family): implicated via orthology, IEA based on CYP2C19 (Hsa)
- cyp-35B2 (CYtochrome P450 family): implicated via orthology, IEA based on CYP2C19 (Hsa)
- cyp-35B3 (CYtochrome P450 family): implicated via orthology, IEA based on CYP2C19 (Hsa)
- cyp-35C1 (CYtochrome P450 family): implicated via orthology, IEA based on CYP2C19 (Hsa)
- cyp-35D1 (putative cytochrome P450 cyp-35D1): implicated via orthology, IEA based on CYP2C19 (Hsa)
- cyp-36A1 (putative cytochrome P450 CYP36A1): implicated via orthology, IEA based on CYP2C19 (Hsa)
- dach-1 (CYtochrome P450 family): implicated via orthology, IEA based on CYP2C19 (Hsa)
- F56A4.3 (GST N-terminal domain-containing protein): implicated via orthology, IEA based on GSTP1 (Hsa)
- F56A4.4 (GST N-terminal domain-containing protein): implicated via orthology, IEA based on GSTP1 (Hsa)
- gspd-1 (Glucose-6-phosphate 1-dehydrogenase): implicated via orthology, IEA based on G6PD (Hsa)
- gst-1 (Glutathione S-transferase P): implicated via orthology, IEA based on GSTP1 (Hsa)
- gst-10 (Glutathione S-transferase P 10;glutathione transferase): implicated via orthology, IEA based on GSTP1 (Hsa)
- gst-23 (Glutathione S-transferase): implicated via orthology, IEA based on GSTP1 (Hsa)
- gst-25 (Glutathione S-transferase): implicated via orthology, IEA based on GSTP1 (Hsa)
- gst-41 (glutathione transferase): implicated via orthology, IEA based on GSTP1 (Hsa)
- Y45G12C.3 (GST N-terminal domain-containing protein): implicated via orthology, IEA based on GSTP1 (Hsa)

Identifier: DOID:14067
Synonyms: falciparum malaria; malaria fever, subtertian; malignant tertian fever
Parent terms: is a malaria
